# CDH20

Organism: Homo sapiens
Source: miEAA, miRTarBase mature

microRNAs (2):
hsa-miR-335-5p, hsa-miR-148b-3p
